Gene list: Temazepam
Species: Homo sapiens
Database: Harmonizome dataset HMDB Metabolites of Enzymes
Link: http://www.hmdb.ca/metabolites/HMDB14376
Set type: metabolite
Association: protein-metabolite associations by manual literature curation
Measurement: association by literature curation

Genes (25):
- CYP2B6 (cytochrome P450 family 2 subfamily B member 6)
- CYP2C19 (cytochrome P450 family 2 subfamily C member 19)
- CYP2C8 (cytochrome P450 family 2 subfamily C member 8)
- CYP2C9 (cytochrome P450 family 2 subfamily C member 9)
- CYP3A4 (cytochrome P450 family 3 subfamily A member 4)
- GABRA1 (gamma-aminobutyric acid type A receptor subunit alpha1)
- GABRA2 (gamma-aminobutyric acid type A receptor subunit alpha2)
- GABRA3 (gamma-aminobutyric acid type A receptor subunit alpha3)
- GABRA4 (gamma-aminobutyric acid type A receptor subunit alpha4)
- GABRA5 (gamma-aminobutyric acid type A receptor subunit alpha5)
- GABRA6 (gamma-aminobutyric acid type A receptor subunit alpha6)
- GABRB1 (gamma-aminobutyric acid type A receptor subunit beta1)
- GABRB2 (gamma-aminobutyric acid type A receptor subunit beta2)
- GABRB3 (gamma-aminobutyric acid type A receptor subunit beta3)
- GABRD (gamma-aminobutyric acid type A receptor subunit delta)
- GABRE (gamma-aminobutyric acid type A receptor subunit epsilon)
- GABRG1 (gamma-aminobutyric acid type A receptor subunit gamma1)
- GABRG2 (gamma-aminobutyric acid type A receptor subunit gamma2)
- GABRG3 (gamma-aminobutyric acid type A receptor subunit gamma3)
- GABRP (gamma-aminobutyric acid type A receptor subunit pi)
- GABRQ (gamma-aminobutyric acid type A receptor subunit theta)
- GABRR1 (gamma-aminobutyric acid type A receptor subunit rho1)
- GABRR2 (gamma-aminobutyric acid type A receptor subunit rho2)
- GABRR3 (gamma-aminobutyric acid type A receptor subunit rho3)
- TSPO (translocator protein)
